Ala-tRNA(Pro) deacylase activity
Escherichia coli K-12, Gene Ontology annotations

Catalysis of the hydrolysis of misacylated Ala-tRNA(Pro).

Identifier: GO:0043906
Synonyms: Ala-tRNAPro hydrolase activity
Parent terms: is a aminoacyl-tRNA deacylase activity
Aspect: molecular function
Evidence codes: IDA direct assay

Genes annotated directly (1):
- proS (proline--tRNA ligase): enables, IDA PMID:14530268

Shown not to apply (2):
- ybaK (Cys-tRNA(Pro)/Cys-tRNA(Cys) deacylase YbaK): enables, IDA PMID:14663147
- yeaK (mischarged aminoacyl-tRNA deacylase): enables, IDA PMID:25918376
